Organism: Homo sapiens
Source: Alliance of Genome Resources disease annotations
Evidence codes: IAGP association of genotype and phenotype

Associated genes (1):
- AFG3L2 (AFG3 like matrix AAA peptidase subunit 2): implicated, IAGP

Disease: spastic ataxia 5
A spastic ataxia that is characterized by early onset of cerebellar ataxia, spasticity, oculomotor apraxia, dystonia and myoclonic epilepsy, has material basis in homozygous mutation in the AFG3L2 gene on chromosome 18p11.
Identifier: DOID:0050944
Synonyms: early-onset spastic ataxia-myoclonic epilepsy-neuropathy syndrome; spastic ataxia 5, autosomal recessive; SPAX5
Parent terms: is a autosomal recessive disease; is a spastic ataxia
